Structure: ABalpapapapa
Species: Caenorhabditis elegans
Database: WormBase anatomy annotations
Description: embryonic cell
Identifier: WBbt:0006214
Parent terms: is a apoptotic cell; is a embryonic cell

Genes expressed here (3):
- egl-18 (Putative transcription factor egl-18): WBPaper00004833
- elt-6 (Transcription factor elt-6): WBPaper00004833
- hcp-3 (Histone H3-like centromeric protein hcp-3): uncertain, WBPaper00005281
